inner ear
Danio rerio, ZFIN single-gene phenotypes, by affected structure or process

The auditory (hearing) and vestibular (balance) organ of the fish, equivalent to the inner ear of amniotes. (See Anatomical Atlas entry for ear by T. Whitfield.)

Identifier: ZFA:0000217
Synonyms: ear
Parent terms: is a anatomical entity; is a anatomical cluster; part of vestibuloauditory system
Child terms with annotated genes: macula (76); otolith organ (280); macula communis (53); pars superior ear (132); pars inferior ear (44); endolymphatic sac (1)
Aspect: zebrafish anatomy

Genes whose perturbation gives this phenotype (193):
- unm_tm136: (quality) unm_tm136<tm136> ZDB-PUB-060503-2
- unm_m219: (quality) unm_m219<m219> (AB) ZDB-PUB-060503-2; (lacks all parts of type otolith) unm_m219<m219/m219> (AB) ZDB-PUB-970210-23
- unm_m234: (quality) unm_m234<m234> (AB) ZDB-PUB-060503-2
- msrb3: (decreased size) AB + MO1-msrb3 ZDB-PUB-151028-7; (decreased size) AB + MO2-msrb3 ZDB-PUB-151028-7; (stereocilium decreased width) AB + MO1-msrb3 ZDB-PUB-151028-7; 3 more
- znk: (lacks all parts of type otolith) znk<m574/m574> (AB) ZDB-PUB-970210-23; (morphology) znk<m574/m574> (AB) ZDB-PUB-970210-23; (decreased size) znk<m574/m574> (AB) ZDB-PUB-970210-23; 1 more
- rhoab (ras homolog gene family, member Ab): (increased size) WT + MO1-rhoab ZDB-PUB-050718-9
- unm_m548: (quality) unm_m548<m548> (AB) ZDB-PUB-060503-2
- unm_m428: (quality) unm_m428<m428> (AB) ZDB-PUB-060503-2
- eftud2 (elongation factor Tu GTP binding domain containing 2): (lacks all parts of type otolith) WT + TALEN2-eftud2 + TALEN3-eftud2 + TALEN4-eftud2 ZDB-PUB-191207-1
- unm_m269: (quality) unm_m269<m269> (AB) ZDB-PUB-060503-2
- ptch1: (structure) ptch1<tj222/tj222> ZDB-PUB-970210-20; (morphology) ptch1<tj222/tj222> ZDB-PUB-970210-21; (decreased size) ptch1<tq236/tq236> ZDB-PUB-970210-16; 4 more
- cars1: (decreased size) cars1<sa964/sa964> (TL) ZDB-PUB-120207-1
- mib1 (MIB E3 ubiquitin protein ligase 1): (hair cell absent) mib1<ta52b/ta52b> ZDB-PUB-990105-2; (has fewer parts of type otolith) mib1<m132/m132> (AB) ZDB-PUB-970210-23; (quality) mib1<m178/m178> (AB) ZDB-PUB-060503-2; 4 more
- kif15: (hair cell decreased amount) s356tTg + MO2-kif15 ZDB-PUB-220405-11
- pcdh15a: (morphology) pcdh15a<tc256e/tc256e> ZDB-PUB-970210-34; (quality) pcdh15a<tc256e/tc256e> ZDB-PUB-060503-2; (quality) pcdh15a<t288/t288> ZDB-PUB-060503-2; 3 more
- slc12a2: (decreased size) slc12a2<tg414b/tg414b> ZDB-PUB-970210-20; (morphology) slc12a2<to27d/to27d> ZDB-PUB-090731-6; (collapsed) slc12a2<to27d/to27d> ZDB-PUB-090731-6; 6 more
- mib2: (decreased amount) mib2<chi1/+> ZDB-PUB-151101-5; (decreased amount) mib2<chi3/+> ZDB-PUB-151101-5; (decreased amount) mib2<chi1/chi1> ZDB-PUB-151101-5; 1 more
- smo: (wholly anteriorized) smo<b641/b641> (AB) ZDB-PUB-030304-16; (decreased size) smo<jj392/jj392> (AB) ZDB-PUB-070629-12; (lacks all parts of type posterior macula) smo<hi1640Tg/hi1640Tg> ZDB-PUB-190426-5; 3 more
- uhrf1: (increased amount) uhrf1<hi272Tg/hi272Tg> ZDB-PUB-170713-9; (cell death increased process quality) uhrf1<hi272Tg> ZDB-PUB-150108-8
- chm: (hair cell decreased amount) chm<ru848/ru848> ZDB-PUB-040216-2; (hair cell non-functional) chm<ru848/ru848> ZDB-PUB-040216-2; (quality) chm<ru848/ru848> ZDB-PUB-060503-2
- era: (decreased size) era<tc288c/tc288c> ZDB-PUB-970210-16; (quality) era<tc288c> ZDB-PUB-060503-2; (morphology) era<tc288c/tc288c> ZDB-PUB-970210-20
- unm_tg254c: (quality) unm_tg254c<tg254c> ZDB-PUB-060503-2
- adgrg6: (swollen) adgrg6<tk256a/tk256a> ZDB-PUB-131024-14; (increased size) adgrg6<tb233c/tb233c> ZDB-PUB-970210-20; (quality) adgrg6<tk256a> ZDB-PUB-060503-2; 25 more
- igf1ra: (hair cell absent) WT + MO1-igf1ra + MO2-igf1ra ZDB-PUB-060531-4
- lit: (quality) lit<m433> (AB) ZDB-PUB-060503-2; (decreased size) lit<m433/m433> (AB) ZDB-PUB-970210-23; (quality) lit<m181> (AB) ZDB-PUB-060503-2
- chd7: (morphology) AB + MO1-chd7 ZDB-PUB-120301-9; (has fewer parts of type otolith) AB + MO1-chd7 ZDB-PUB-120301-9
- unm_m150: (quality) unm_m150<m150> (AB) ZDB-PUB-060503-2
- hhip: (structure) hhip<tc256d/tc256d> ZDB-PUB-970210-20; (morphology) hhip<tc256d/tc256d> ZDB-PUB-970210-21; (decreased size) hhip<tc256d/tc256d> ZDB-PUB-970210-16
- unm_m490: (quality) unm_m490<m490> (AB) ZDB-PUB-060503-2
- tomt: (hair cell absent) tomt<nl16/nl16> ZDB-PUB-170524-6
- pks1: (lacks all parts of type lapillus) pks1<jj149/jj149> (AB) ZDB-PUB-070629-12; (lacks all parts of type otolith) pks1<mss101/mss101> (AB) ZDB-PUB-190613-8; (lacks all parts of type sagitta) pks1<jj149/jj149> (AB) ZDB-PUB-070629-12
- clrn2: (hair cell decreased amount) WT + CRISPR3-clrn2 + CRISPR4-clrn2 + CRISPR5-clrn2 + CRISPR6-clrn2 + CRISPR7-clrn2 ZDB-PUB-210128-7
- kif11: (quality) kif11<hi3112aTg> ZDB-PUB-060503-2; (quality) kif11<hi486Tg> ZDB-PUB-060503-2
- vangl2: (altered number of otolith) vangl2<m209/m209> ZDB-PUB-100726-9
- plod3: (malformed) mgt<m635/m635> (AB) ZDB-PUB-970210-10; (bulbous) plod3<tv205a/+>; plod3<vu222/+> ZDB-PUB-191102-11; (bulbous) plod3<vu222/vu222> ZDB-PUB-191102-11; 1 more
- kei: (lacks all parts of type otolith) kei<ts242a/ts242a> ZDB-PUB-970210-20; (quality) kei<tc242a/tc242a> ZDB-PUB-060503-2; (lacks all parts of type otolith) kei<tc242a/tc242a> ZDB-PUB-970210-20; 5 more
- supt5h: (quality) supt5h<sk8/sk8> ZDB-PUB-060503-2
- lrp5: (morphology) WT + MO5-lrp5 + MO6-lrp5 ZDB-PUB-170706-7
- mafba: (quality) mafba<b337/b337> (AB) ZDB-PUB-060503-2; (ionocyte increased amount) mafba<hzu17/hzu17> ZDB-PUB-211129-55; (vH ionocyte decreased amount) mafba<hzu17/hzu17> ZDB-PUB-211129-55; 2 more
- tp73: (decreased size) WT + MO1-tp73 + MO2-tp73 ZDB-PUB-080422-7
- unm_tf234: (quality) unm_tf234<tf234> ZDB-PUB-060503-2
- unm_m554: (quality) unm_m554<m554> (AB) ZDB-PUB-060503-2
- tbx2a: (decreased size) WT + MO5-tbx2a ZDB-PUB-131119-6; (decreased size) WT + MO4-tbx2a ZDB-PUB-131119-6; (decreased size) WT + MO3-tbx2a ZDB-PUB-131119-6
- gnptab: (morphology) WT + MO2-gnptab ZDB-PUB-091023-51; (morphology) WT + MO1-gnptab ZDB-PUB-091023-51
- csmd1a: (decreased size) WT + CRISPR5-csmd1a + CRISPR6-csmd1a ZDB-PUB-250109-171
- ful: (decreased size) ful<tq279/tq279> ZDB-PUB-970210-20; (morphology) ful<tq279/tq279> ZDB-PUB-970210-17; (morphology) ful<m133/m133> (AB) ZDB-PUB-970210-17; 1 more
- jag1b: (decreased length) jag1b<jj59/jj59> (AB) ZDB-PUB-070629-12
- fbxl4: (decreased size) fbxl4<sa12470/sa12470> ZDB-PUB-230822-51
- unm_m251: (quality) unm_m251<m251> (AB) ZDB-PUB-060503-2
- myo6b: (quality) myo6b<tn011/tn011> ZDB-PUB-060503-2; (quality) myo6b<ru920/ru920> (TL) ZDB-PUB-060503-2; (quality) myo6b<tn3216/tn3216> ZDB-PUB-060503-2; 2 more
- hnf1ba: (quality) hnf1ba<hi1843Tg> ZDB-PUB-060503-2; (quality) hnf1ba<hi2169Tg> ZDB-PUB-060503-2
- emp: (lacks all parts of type otolith) emp<m107/m107> (AB) ZDB-PUB-970210-23; (quality) emp<m107> (AB) ZDB-PUB-060503-2
- lypd6b: (lacks all parts of type otolith) WT + MO1-lypd6b ZDB-PUB-070122-38
- ttll6: (lacks parts or has fewer parts of type otolith) AB/TU + MO2-ttll6 ZDB-PUB-110131-16; (altered number of otolith) WT + MO2-ttll6 ZDB-PUB-120117-22
- stw: (quality) stw<tw29c/tw29c> ZDB-PUB-060503-2; (decreased size) stw<tw29c/tw29c> ZDB-PUB-970210-20
- chaf1b: (decreased size) chaf1b<t24412/t24412> (TU) ZDB-PUB-071227-18
- unm_tv42b: (quality) unm_tv42b<tv42b> ZDB-PUB-060503-2; (morphology) unm_tv42b<tv42b/tv42b> ZDB-PUB-970210-30
- atp6v1e1b: (decreased size) atp6v1e1b<hi577aTg/hi577aTg> ZDB-PUB-040708-1
- fgf8a: (decreased size) fgf8a<ti282a/ti282a> ZDB-PUB-970210-20; (decreased size) fgf8a<ti282a/ti282a> ZDB-PUB-970210-15; (has fewer parts of type otolith) fgf8a<ti282a/ti282a> ZDB-PUB-970210-20; 1 more
- puz: (decreased size) puz<tp49c/tp49c> ZDB-PUB-970210-20
- smarca4a: (morphology) smarca4a<a8/a8> (AB) ZDB-PUB-030527-14; (morphology) WT + MO1-smarca4a ZDB-PUB-030527-14; (morphology) WT + MO2-smarca4a ZDB-PUB-030527-14
- sparc: (decreased size) AB + MO3-sparc ZDB-PUB-080429-7
- spok: (quality) spok<tc311/tc311> ZDB-PUB-060503-2; (morphology) spok<tc311/tc311> ZDB-PUB-970210-20
- lmx1bb: (decreased size) lmx1bb<jj410/jj410> (AB) ZDB-PUB-070629-12
- dio2: (decreased size) dio2<lv2/lv2> ZDB-PUB-160902-11; (hypoplastic) WIK + MO1-dio2 ZDB-PUB-091023-10; (decreased size) dio2<lv1/lv1> ZDB-PUB-160902-11
- ant: (flat) ant<m426/m426> (AB) ZDB-PUB-970210-23; (morphology) ant<m426/m426> (AB) ZDB-PUB-970210-23; (quality) ant<m317> (AB) ZDB-PUB-060503-2; 1 more
- kif3a (kinesin family member 3A): (cilium absent) kif3a<ouc2004/ouc2004> ZDB-PUB-170901-13
- flw: (malformed) flw<m735/m735> (AB) ZDB-PUB-970210-10
- fll: (has fewer parts of type otolith) fll<m517/m517> (AB) ZDB-PUB-970210-23; (quality) fll<m517> (AB) ZDB-PUB-060503-2
- sed: (has fewer parts of type otolith) sed<m327/m327> (AB) ZDB-PUB-970210-23; (quality) sed<m327> (AB) ZDB-PUB-060503-2
- gpa: (decreased size) gpa<jj433/jj433> (AB) ZDB-PUB-070629-12; (flat) gpa<jj433/jj433> (AB) ZDB-PUB-070629-12
- pgap3: (mislocalised) AB + MO1-pgap3 + MO4-tp53 ZDB-PUB-200731-13
- pi4kb: (malformed) WT + MO1-pi4kb ZDB-PUB-201229-17
- gpr22a: (has extra parts of type otolith) WT + MO1-gpr22a + MO4-tp53 ZDB-PUB-141022-1
- jaw: (quality) jaw<cm14> ZDB-PUB-060503-2
- men: (has fewer parts of type otolith) men<tm121/tm121> ZDB-PUB-970210-20
- col15a1b: (morphology) TL + MO1-col15a1b ZDB-PUB-100621-18
- tcp1: (quality) tcp1<hi3564Tg> ZDB-PUB-060503-2; (quality) tcp1<hi1907Tg> ZDB-PUB-060503-2; (quality) tcp1<hi491Tg> ZDB-PUB-060503-2
- opa1 (OPA1 mitochondrial dynamin like GTPase): (increased size) opa1<muz123/+> ZDB-PUB-230822-51
- hek: (quality) hek<m504> (AB) ZDB-PUB-060503-2; (distended) hek<m504/m504> (AB) ZDB-PUB-970210-23; (lacks all parts of type otolith) hek<m504/m504> (AB) ZDB-PUB-970210-23
- unm_m562: (quality) unm_m562<m562> (AB) ZDB-PUB-060503-2
- osbpl2b: (decreased amount) osbpl2b<zf3155/zf3155> ZDB-PUB-191022-27; (decreased amount) osbpl2b<zf3155/zf3155> ZDB-PUB-190821-2; (increased amount) osbpl2b<zf3155/zf3155> ZDB-PUB-190821-2; 2 more
- unm_m675: (quality) unm_m675<m675> (AB) ZDB-PUB-060503-2
- unm_tu274a: (quality) unm_tu274a<tu274a> ZDB-PUB-060503-2
- sub: (has fewer parts of type otolith) sub<tq289a/tq289a> ZDB-PUB-970210-20
- cod: (decreased size) cod<jj465/jj465> (AB) ZDB-PUB-070629-12
- otog: (quality) otog<tg203d> ZDB-PUB-060503-2; (has fewer parts of type otolith) otog<tg238c/tg238c> ZDB-PUB-970210-20; (has fewer parts of type otolith) otog<tw224/tw224> ZDB-PUB-970210-20; 31 more
- pou5f3: (decreased size) pou5f3<m216/m216> (AB) ZDB-PUB-970210-11; (quality) pou5f3<hi349Tg> ZDB-PUB-060503-2; (quality) pou5f3<hi1757Tg> ZDB-PUB-060503-2; 3 more
- mko: (degenerate) mko<jj108/jj108> (AB) ZDB-PUB-070629-12; (decreased size) mko<jj108/jj108> (AB) ZDB-PUB-070629-12; (increased thickness) mko<jj108/jj108> (AB) ZDB-PUB-070629-12
- unm_m183: (quality) unm_m183<m183> (AB) ZDB-PUB-060503-2
- extl3 (exostosin like glycosyltransferase 3): (morphology) extl3<tg308c/tg308c> ZDB-PUB-970210-21; (increased size) extl3<tm70g/tm70g> ZDB-PUB-970210-20; (morphology) extl3<te242/te242> ZDB-PUB-970210-21; 13 more
- tfip11: (decreased size) tfip11<sa3219/sa3219> (TL) ZDB-PUB-120207-1
- ctr9: (lacks all parts of type otolith) ctr9<la961/la961> (AB) ZDB-PUB-110316-17
- unm_m198: (quality) unm_m198<m198> (AB) ZDB-PUB-060503-2
- unm_tj266c: (morphology) unm_tj266c<tj266c/tj266c> ZDB-PUB-970210-16; (quality) unm_tj266c<tj266c> ZDB-PUB-060503-2
- foxi1: (quality) foxi1<hi1321Tg> ZDB-PUB-060503-2; (split) foxi1<m271/m271> (AB) ZDB-PUB-970210-23; (decreased size) foxi1<m271/m271> (AB) ZDB-PUB-970210-23; 7 more
- smpx: (mechanosensory behavior decreased process quality) AB + MO2-smpx ZDB-PUB-210703-18; (mechanosensory behavior decreased process quality) AB + MO1-smpx ZDB-PUB-210703-18
- ext2: (morphology) ext2<tw25e/tw25e> ZDB-PUB-970210-21; (morphology) ext2<to273b/to273b> ZDB-PUB-970210-21; (morphology) ext2<to79c/to79c> ZDB-PUB-970210-21; 14 more
- rtf1: (decreased size) rtf1<kt641/kt641> ZDB-PUB-100719-19; (decreased size) rtf1<kt641/kt641> ZDB-PUB-070907-8
- eya1: (quality) eya1<to15b/to15b> ZDB-PUB-060503-2; (morphology) eya1<to15b/to15b> ZDB-PUB-970210-20; (morphology) eya1<tp85b/tp85b> ZDB-PUB-970210-20; 6 more
- supt6h: (has fewer parts of type otolith) supt6h<m313/m313> (AB) ZDB-PUB-970210-23; (quality) supt6h<m313/m313> (AB) ZDB-PUB-060503-2; (morphology) supt6h<m313/m313> (AB) ZDB-PUB-970210-22
- mir18a: (has fewer parts of type otolith) WT + MO1-mir18a ZDB-PUB-090511-8
- psmc3: (increased distribution) WT + CRISPR2-psmc3 ZDB-PUB-200606-26; (increased amount) WT + CRISPR2-psmc3 ZDB-PUB-200606-26; (decreased size) WT + CRISPR2-psmc3 ZDB-PUB-200606-26; 1 more
- psmd3: (decreased size) WT + MO1-psmd3 ZDB-PUB-151109-1
- otop1: (lacks all parts of type otolith) otop1<tm317d/tm317d> ZDB-PUB-970210-20
- unm_th276: (quality) unm_th276<th276> ZDB-PUB-060503-2
- stxbp3: (decreased size) stxbp3<hi2285Tg/hi2285Tg> ZDB-PUB-040708-1; (quality) stxbp3<hi2285Tg> ZDB-PUB-060503-2
- unm_m539: (quality) unm_m539<m539> (AB) ZDB-PUB-060503-2
- mnl: (quality) mnl<z2> (AB) ZDB-PUB-060503-2
- unm_m392: (quality) unm_m392<m392> (AB) ZDB-PUB-060503-2
- cdc73: (decreased size) cdc73<cz400/cz400> ZDB-PUB-100719-19
- kars1: (apoptotic process increased occurrence) kars1<omf1/omf1> (NHGRI-1) ZDB-PUB-210629-14; (has fewer parts of type inner ear stereocilium) kars1<omf1/omf1> (NHGRI-1) ZDB-PUB-210629-14
- gfi1ab: (neuron decreased amount) TU + MO1-gfi1ab + MO2-gfi1ab ZDB-PUB-200820-8
- hph: (increased size) hph<tr15/tr15> ZDB-PUB-970210-20; (quality) hph<tr15> ZDB-PUB-060503-2
- skm: (quality) skm<m88> (AB) ZDB-PUB-060503-2
- pink1: (decreased size) WT + MO3-pink1 ZDB-PUB-090330-11
- cog4 (component of oligomeric golgi complex 4): (decreased size) cog4<b1312/b1312> ZDB-PUB-181006-2; (malformed) cog4<b1311/b1311> ZDB-PUB-190515-5; (lacks parts or has fewer parts of type semicircular canal) cog4<b1312/b1312> ZDB-PUB-181006-2; 3 more
- erc1b (ELKS/RAB6-interacting/CAST family member 1b): (quality) kim<m533> (AB) ZDB-PUB-060503-2
- dhx38 (DEAH-box helicase 38): (decreased amount) dhx38<hzu20/hzu20> ZDB-PUB-250126-14; (apoptotic process increased occurrence) dhx38<hzu20/hzu20> ZDB-PUB-250126-14; (mRNA splicing, via endonucleolytic cleavage and ligation disrupted) dhx38<hzu20/hzu20> ZDB-PUB-250126-14; 1 more
- unm_tp219e: (quality) unm_tp219e<tp219e> ZDB-PUB-060503-2
- igf1rb: (hair cell absent) WT + MO1-igf1rb + MO2-igf1rb ZDB-PUB-060531-4
- sox10: (decreased size) sox10<t3/t3> ZDB-PUB-970210-20; (malformed) sox10<t3/t3> ZDB-PUB-090112-20; (quality) sox10<tw2/tw2> ZDB-PUB-060503-2; 5 more
- ift80: (kinocilium decreased length) AB + MO1-ift80 ZDB-PUB-100309-25
- unm_m96: (quality) unm_m96<m96> (AB) ZDB-PUB-060503-2
- taf1: (decreased size) taf1<uu1941/uu1941> (AB) ZDB-PUB-190726-3; (malformed) taf1<uu1931/uu1931> (AB) ZDB-PUB-190726-3; (decreased size) taf1<uu1931/uu1931> (AB) ZDB-PUB-190726-3; 1 more
- rerea: (quality) rerea<tw220c/tw220c> ZDB-PUB-060503-2; (malformed) rerea<tb210/tb210> ZDB-PUB-070629-17; (quality) rerea<ru622/ru622> ZDB-PUB-060503-2; 1 more
- bmper: (lacks all parts of type otolith) WT + MO1-bmper ZDB-PUB-081121-2
- atp6v1b2a: (hair cell increased amount) atp6v1ba<oi9/oi9> ZDB-PUB-240128-1
- dad: (quality) dad<m549> (AB) ZDB-PUB-060503-2
- dio3a: (decreased size) WIK + MO1-dio3a ZDB-PUB-140402-2
- atp1a1a.1: (lacks all parts of type otolith) atp1a1a.1<tm52/tm52> ZDB-PUB-970210-20; (morphology) atp1a1a.1<tu236/tu236> ZDB-PUB-970210-17; (decreased size) atp1a1a.1<tm52/tm52> ZDB-PUB-970210-20; 19 more
- hsd: (has fewer parts of type otolith) hsd<ta229a/ta229a> ZDB-PUB-970210-20; (quality) hsd<ta229a> ZDB-PUB-060503-2; (has fewer parts of type otolith) hsd<ta51d/ta51d> ZDB-PUB-970210-20; 1 more
- dcdc2b: (altered number of otolith) WT + MO1-dcdc2b ZDB-PUB-150106-3
- eso: (structure) eso<tp85d/tp85d> ZDB-PUB-970210-20; (quality) eso<tp85d> ZDB-PUB-060503-2
- pgu: (morphology) pgu<m300/m300> (AB) ZDB-PUB-970210-22
- unm_to275b: (quality) unm_to275b<to275b> ZDB-PUB-060503-2
- hat: (decreased size) hat<te313/te313> ZDB-PUB-970210-20; (quality) hat<te313/te313> ZDB-PUB-060503-2
- med14: (morphology) med14<m628/m628> (AB) ZDB-PUB-970210-17; (morphology) med14<m673/m673> (AB) ZDB-PUB-970210-17; (lacks all parts of type semicircular canal) WT + MO1-med14 ZDB-PUB-150317-4; 1 more
- sufu: (decreased size) sufu<tm146d/tm146d> ZDB-PUB-970210-16; (quality) sufu<tm146d/tm146d> ZDB-PUB-060503-2; (structure) sufu<tm146d/tm146d> ZDB-PUB-970210-20; 1 more
- kif3b: (cilium morphology) kif3b<jj203/jj203> ZDB-PUB-170901-13
- camk2g1: (increased distance kidney) WIK/AB + CRISPR1-camk2g1 + CRISPR5-camk2g1 + CRISPR6-camk2g1 + CRISPR7-camk2g1 ZDB-PUB-200403-52; (posterior-most region increased distance pronephric duct anterior-most region) WT + MO1-camk2g1 ZDB-PUB-110719-12
- fsb: (decreased size) fsb<jj291/jj291> (AB) ZDB-PUB-070629-12; (sharpness) fsb<jj291/jj291> (AB) ZDB-PUB-070629-12; (decreased size) fsb<jj290/jj290> (AB) ZDB-PUB-070629-12
- cep41: (altered number of otolith) WT + MO1-cep41 ZDB-PUB-120117-22
- sharpin: (decreased size) WT + MO1-sharpin ZDB-PUB-101027-15
- rpl11: (morphology) WT + MO1-rpl11 ZDB-PUB-090112-14
- flncb: (malformed) WT + MO1-flncb ZDB-PUB-111130-10
- otx1: (lacks all parts of type lateral semicircular canal) WIK + MO1-otx1 ZDB-PUB-060313-11; (morphology) otx1<tud37Gt/tud37Gt> (AB) ZDB-PUB-150618-1; (lacks all parts of type lateral crista) WIK + MO1-otx1 ZDB-PUB-060313-11
- catip: (decreased size) WT + MO1-catip ZDB-PUB-140402-20
- ahi1: (has fewer parts of type otolith) WT + MO1-ahi1 ZDB-PUB-111013-17; (lacks all parts of type otolith) WT + MO2-ahi1 ZDB-PUB-111013-17
- unm_m690: (quality) unm_m690<m690> (AB) ZDB-PUB-060503-2
- slc44a4: (decreased size) AB + MO1-slc44a4 ZDB-PUB-161226-1; (decreased size) AB + MO2-slc44a4 ZDB-PUB-161226-1
- disp1: (wholly anteriorized) disp1<tf18b/tf18b> ZDB-PUB-030304-16; (has extra parts of type anterior macula) disp1<tf18b/tf18b> ZDB-PUB-030304-16
- pkd2: (posterior-most region increased distance pronephric duct anterior-most region) WT + MO3-pkd2 ZDB-PUB-110719-12
- unm_to259b: (morphology) unm_to259b<to259b/to259b> ZDB-PUB-970210-30; (quality) unm_to259b<to259b> ZDB-PUB-060503-2
- bxe: (structure) bxe<tz214c/tz214c> ZDB-PUB-970210-20; (quality) bxe<tz214c> ZDB-PUB-060503-2
- wup: (has fewer parts of type otolith) wup<tj241b/tj241b> ZDB-PUB-970210-20
- unm_m318: (quality) unm_m318<m318> (AB) ZDB-PUB-060503-2
- med12: (decreased size) med12<ta76b/ta76b> ZDB-PUB-970210-20; (morphology) med12<ta76b/ta76b> ZDB-PUB-970210-17
- eps: (morphology) eps<tt286c/tt286c> ZDB-PUB-970210-20; (quality) eps<tt286c> ZDB-PUB-060503-2
- fgf3: (quality) fgf3<t24152/t24152> ZDB-PUB-060503-2; (quality) fgf3<t26212/t26212> (TU) ZDB-PUB-060503-2; (quality) fgf3<t24149/t24149> (TU) ZDB-PUB-060503-2; 1 more
- shrprbck1r: (malformed) WT + MO2-shrprbck1r ZDB-PUB-101027-15; (decreased size) WT + MO2-shrprbck1r ZDB-PUB-101027-15
- mtc: (quality) mtc<ta221/ta221> ZDB-PUB-060503-2; (decreased size) mtc<ta221/ta221> ZDB-PUB-970210-20
- kik: (quality) kik<tl209> ZDB-PUB-060503-2; (morphology) kik<tl209/tl209> ZDB-PUB-970210-9
- atp6ap2: (quality) atp6ap2<hi3681Tg> ZDB-PUB-060503-2; (decreased size) atp6ap2<hi3681Tg/hi3681Tg> ZDB-PUB-040708-1
- cldnj (claudin j): (lacks all parts of type otolith) cldnj<hi340aTg/hi340aTg> ZDB-PUB-040708-1
- pno: (symmetrical) pno<jj386/jj386> (AB) ZDB-PUB-070629-12; (decreased size) pno<jj386/jj386> (AB) ZDB-PUB-070629-12
- unm_ty85e: (quality) unm_ty85e<ty85e> ZDB-PUB-060503-2
- wei: (decreased size) wei<to11/to11> ZDB-PUB-970210-20; (quality) wei<to11/to11> ZDB-PUB-060503-2
- nop14: (decreased size) nop14<hi63Tg/hi63Tg> ZDB-PUB-991102-1
- znf143b: (morphology) AB + MO1-znf143b + MO2-znf143b ZDB-PUB-120125-42
- tmie: (detection of mechanical stimulus involved in sensory perception of sound arrested) tmie<ru1000/ru1000> (TU) ZDB-PUB-190207-10; (hair cell decreased functionality) tmie<ru1000/ru1000> ZDB-PUB-091204-26; (decreased size) WT + MO1-tmie ZDB-PUB-080324-3; 1 more
- surf1: (increased size) surf1<cri2/cri2> ZDB-PUB-230822-51; (increased size) surf1<cri1/cri1> ZDB-PUB-230822-51
- dio3b: (decreased size) WIK + MO1-dio3b ZDB-PUB-140402-2
- parp3: (aplastic) WT + MO1-parp3 ZDB-PUB-110131-18
- cdh11: (decreased size) WT + MO2-cdh11 ZDB-PUB-090716-3
- unm_m389: (quality) unm_m389<m389> (AB) ZDB-PUB-060503-2
- ton: (lacks all parts of type lapillus) ton<jj301/jj301> (AB) ZDB-PUB-070629-12; (decreased size) ton<jj301/jj301> (AB) ZDB-PUB-070629-12
- unm_m431: (quality) unm_m431<m431> (AB) ZDB-PUB-060503-2
- hos: (quality) hos<m751> (AB) ZDB-PUB-060503-2; (altered number of otolith) hos<m751/m751> (AB) ZDB-PUB-970210-23
- wls: (malformed) AB + MO1-wls ZDB-PUB-150503-1
- polr1a: (decreased size) polr1a<sa1376/sa1376> (TL) ZDB-PUB-120207-1
- myo7aa: (hair cell absence of anatomical entity) myo7aa<hn13/hn13> (TU) ZDB-PUB-240731-6; (hair cell absence of anatomical entity) myo7aa<hn14/hn14> (TU) ZDB-PUB-240731-6
- tbx1: (decreased size) tbx1<tu285/tu285> ZDB-PUB-970210-20; (structure) tbx1<tu285/tu285> ZDB-PUB-970210-20; (decreased size) tbx1<tm208/tm208> ZDB-PUB-001017-2; 5 more
- get1: (hair cell decreased amount) get1<hi1482Tg/hi1482Tg> ZDB-PUB-160728-13; (hair cell decreased distribution) get1<hi1482Tg/hi1482Tg> ZDB-PUB-160728-13; (quality) get1<hi1482Tg> ZDB-PUB-060503-2
- ric1: (quality) ric1<m715> (AB) ZDB-PUB-060503-2; (quality) ric1<m641> (AB) ZDB-PUB-060503-2; (quality) ric1<m713> (AB) ZDB-PUB-060503-2; 1 more
- mdn1: (decreased size) mdn1<sa1349/sa1349> (TL) ZDB-PUB-120207-1
- slc25a1a: (decreased size) WT + MO1-slc25a1a ZDB-PUB-121105-10
- bub: (quality) bub<m450> (AB) ZDB-PUB-060503-2
- hmx3a (H6 family homeobox 3a): (decreased amount) hmx3a<su3/su3> ZDB-PUB-201021-11; (anterior region decreased amount) hmx3a<su3/su3> ZDB-PUB-201021-11
- ptena: (epithelial cell disorganized) WT + MO1-ptena ZDB-PUB-050930-12; (epithelial cell aggregated) WT + MO1-ptena ZDB-PUB-050930-12
- otogl: (otolith malformed) WT + MO2-otogl ZDB-PUB-121121-14
- lhfpl5a: (sensory perception of sound arrested) lhfpl5a<tm290d/tm290d> ZDB-PUB-200207-5; (hair cell decreased amount) lhfpl5a<tm290d/tm290d> ZDB-PUB-170222-8
- unm_m720: (quality) unm_m720<m720> (AB) ZDB-PUB-060503-2

Further genes annotated to more specific terms (240):
abcb6a abcc4 ak2 ak5 ak9 alkbh3 ambra1a ambra1b ap1b1 arf1 arhgef11 arhgef18b atg5 atp1b2b atp2b1a bbs2 bbs9 bch blc bmp1a ca10a ca10b cdc14aa cdc14b cdh2
cdh23 cep120 cep131 cep20 cep290 cep70 ces3 cfap161 cfap20dc cfap298 cfap53 cfdp1 chsy1 cldn3c cldn7a cldn7b clic5b clic6 clrn1 clx cnga2a cntrob coch col11a1a col11a1b
cops5 cp crb2a crb2b crb3a creb3l2 crocc2 ctsd cyb5d1 daw1 dctn2 dkc1 dla dlx3b dnaaf1 dnaaf11 dnaaf3 dnaaf6 dnai4 drc2 drc4 dynlt2b dynlt5 dzip1 dzip1l
emx2 epcam esrrga esrrgb eya4 fbxo5 fosab foxj1b frk fxn gcm2 gjb8 glula glulb gly greb1l grhl1 grhl2b grxcr1a hdac1 hdac6 hes4 hmx2 hyd ift54
ift70 ift74 ift88 ildr1b iqce irx1a kcnb1 kcng4b kcnip1a kics2 kif14 lect2.1 lepa lepr loxhd1b lrrc23 magi3b malat1 marcksl1b mcp1 mif mir15a-1 mir194a miz mns1
mustn1a myo6a nbl1 ncoa3 ndrg2 nek1 neurod1 neurog1 nfe2 nherf1a nin nme5 nob nop56 npc1 npc2.1 nphp4 ntn1a obscnb oc90 odad4 ofd1 orc1 otomp pax2a
pax5 pax8 pcgf1 pcsk7 pdzd7a peb pes1 pgk1 phf8 pkt plcxd2 ppargc1a prdm1a prps1a prps1b ptger4a ptgs1 ptgs2a ptpn11a raf1a rbm24a rer1 rgs18 ripor2 roo
rpe rpl28 rpl35 rplp2b rps19 rsph3 rsph4a s1pr2 sah sbno1 sbno2a sec23a sec24d sec61a1a sema3e shox2 si:ch211-212d10.1 si:dkey-165a24.9 si:dkey-26i13.8 slbp slc12a8 slc26a2 sll sox2 spa17
stat3 stm stn sumf1 tan tbx2b tecta tectb tekt1 tekt3 ter tgfb1a tmc5 tp53bp2b trmu ttc36 ttc39c ttc4 ttc9c ttll3 tubb4bb ugdh unm_m471 unm_tc323a unm_te262e
unm_tg225 unm_th279c unm_tn218d unm_tu242d ush1c ush1ga ush2a vdrb wars1 wdr31 wnt5b wwc1 zhi zmynd10 znf703
